GRIN2C
Homo sapiens, Harmonizome dataset Pathway Commons Protein-Protein Interactions

glutamate receptor, ionotropic, N-methyl D-aspartate 2C. This gene encodes a subunit of the N-methyl-D-aspartate (NMDA) receptor, which is a subtype of ionotropic glutamate receptor. NMDA receptors are found in the central nervous system, are permeable to cations and have an important role in physiological processes such as learning, memory, and synaptic development. The receptor is a tetramer of different subunits (typically heterodimer of subunit 1 with one or more of subunits 2A-D), forming a channel that is permeable to calcium, potassium, and sodium, and whose properties are determined by subunit composition. Alterations in the subunit composition of the receptor are associated with pathophysiological conditions such as Parkinson's disease, Alzheimer's disease, depression, and schizophrenia. Alternative splicing results in multiple transcript variants. [provided by RefSeq, Jun 2013] (NCBI Entrez Gene Database, 2905)

Link: http://www.ncbi.nlm.nih.gov/gene/2905
Set type: interacting protein
Association: protein-protein associations from low-throughput or high-throughput protein-protein interaction data
Measurement: association by data aggregation

Genes (199):
TRPV1, CACNA1B, SLC6A6, SLC22A16, STIM1, SLC23A1, SLC5A11, SLC34A2, SLC6A9, DLGAP1, CATSPER3, CAPNS2, TRPV3, SLC24A5, SLC22A4, SLC8A2, SLC5A8, TRPV6, SLC24A1, TRPC7, CAPN5, RHOG, CATSPER1, SLC1A1, RHOJ,
SLC5A5, RYR3, CATSPER2, SLC5A1, CACNA1E, TRPV4, SLC28A1, SLC38A1, CACNA1C, SLC13A5, PKN2, PATJ, SLC1A3, TRPC3, SLC24A4, CAMK2G, IL16, MCOLN1, CACNA2D3, SLC8A1, SLC13A3, SLC5A4, SLC5A7, SLC5A9, SLC9A5,
RYR1, SLC23A2, ERBIN, SLC5A6, CACNA1A, CACNA2D2, CAMK2A, SLC1A6, CACNB4, CACNB2, SLC20A1, SLC28A3, PRKCE, PKN1, SLC10A2, SLC24A3, SLC24A2, SLC9A3, PRKCB, TRPM6, TRPM2, TRPC1, CACNB3, DLG4, SLC5A2,
TRPC4, ORAI1, TRPC6, SLC9A2, CACNG4, GRIA2, FKBP1B, CAPN10, GRIA1, TRPV2, P2RX1, CNGA1, SLC17A1, SLC22A15, MCOLN3, GRIA4, PRKCD, SLC10A6, SLC12A3, TRDN, ITPR2, CAPN9, SLC13A1, CAPN7, SLC7A6,
CAPNS1, SLC6A11, PRKCZ, PRKCG, NR1H4, CAMK2D, SLC38A3, SLC6A12, SLC6A19, CATSPERB, SLC4A8, SLC6A2, ATP2B2, PRKCI, SLC13A4, MAP3K10, PRKCA, NCOA1, HTR3D, CLIC2, RHOQ, RAC1, CACNG2, SLC8A3, PRKCH,
SLC6A8, GRIA3, TRPM3, CAPN12, SLC9A4, CAPN6, SLC6A7, ITPR3, HRAS, ATP2B4, CATSPER4, SLC34A3, MCOLN2, ITPR1, TPCN1, TRPC4AP, DLG3, SRI, CATSPERD, HTR3B, RXRA, CACNB1, SLC9B1, ATP2B1, SLC6A15,
TRPA1, SLC12A1, RYR2, CNGB1, PKN3, SLC38A2, SLC9C2, SLC3A2, ATP2B3, TRPV5, SLC22A5, SLC7A7, SLC34A1, SLC10A1, TRPM1, SLC6A13, CAPN2, CAPN11, SLC6A14, TRPC5, TPCN2, CACNA1D, SLC6A3, SLC13A2, CAPN1,
SLC4A10, SLC6A5, CAMK2B, PRKCQ, NCOA2, RAC2, HTR3C, HTR3A, CAPN3, SLC28A2, SLC5A3, SLC6A20, PDZD11, SLC1A2, SLC9A1, SLC60A2, SLC38A5, CATSPERG, SLC12A2, SLC20A2, TRPM8, SLC6A1, SLC1A7, TRPM7
